Organism: Homo sapiens
Source: Gene Ontology annotations
Aspect: biological process
Evidence codes: IDA direct assay; TAS traceable author statement

Genes annotated directly (2):
- ZAP70: involved in, TAS PMID:20135127
- MSN (moesin): involved in, IDA PMID:27405666

GO term: T cell aggregation
The adhesion of one T cell to one or more other T cells via adhesion molecules.
Identifier: GO:0070489
Synonyms: T lymphocyte aggregation; T-cell aggregation; T-lymphocyte aggregation
Parent terms: is a lymphocyte aggregation
